microRNA set: hemoglobin biosynthetic process
Species: Homo sapiens
Database: miEAA, miRPathDB GO Biological process mature

microRNAs (1):
hsa-miR-145-5p
